Lrrc58
Mus musculus, miEAA, NPInter mature

microRNAs (16):
mmu-miR-6353 mmu-miR-6342 mmu-miR-6419 mmu-miR-98-5p mmu-miR-503-3p mmu-miR-16-1-3p mmu-miR-196a-5p mmu-miR-196b-5p mmu-miR-1907 mmu-miR-15b-3p mmu-miR-195a-5p mmu-miR-15a-3p mmu-miR-1961 mmu-miR-497a-5p mmu-miR-195b mmu-miR-322-3p
